carbohydrate derivative metabolic process
Candida dubliniensis CD36, Gene Ontology annotations

The chemical reactions and pathways involving carbohydrate derivative.

Identifier: GO:1901135
Synonyms: carbohydrate derivative metabolism
Parent terms: is a metabolic process
Child terms with annotated genes: fructose 6-phosphate metabolic process (2); fructose 2,6-bisphosphate metabolic process (2); aminoglycan metabolic process (3); amino sugar metabolic process (5); glycoprotein metabolic process (38); nucleoside metabolic process (5); nucleotide-sugar metabolic process (4); 2'-deoxyribonucleotide metabolic process (3); glyceraldehyde-3-phosphate metabolic process (1); ribose phosphate metabolic process (27); fructose 1,6-bisphosphate metabolic process (1); glucose 6-phosphate metabolic process (4); alditol phosphate metabolic process (4); carbohydrate derivative catabolic process (11); carbohydrate derivative biosynthetic process (64); liposaccharide metabolic process (6)
Aspect: biological process
Evidence codes: IEA electronic annotation

Genes annotated directly (3):
- GFA1 (glutamine--fructose-6-phosphate transaminase (isomerizing)): acts upstream of or within, IEA
- PGI1 (glucose-6-phosphate isomerase): acts upstream of or within, IEA
- CD36_45060 (uncharacterized protein): acts upstream of or within, IEA

Further genes annotated to more specific terms (97):
- CD36_52040 (polyphosphatase)
- CD36_18990 (gluconokinase)
- CDC19 (pyruvate kinase)
- PFK1 (6-phosphofructokinase subunit alpha)
- MNN22 (Mnn22p)
- ALG5 (dolichyl-phosphate beta-glucosyltransferase)
- ATP1 (F1F0 ATP synthase subunit alpha)
- CD36_34140 (fructose-2,6-bisphosphatase)
- MNT3 (Mnt3p)
- GDA1 (guanosine diphosphatase)
- WBP1 (dolichyl-diphosphooligosaccharide-protein glycotransferase)
- PMT1 (dolichyl-phosphate-mannose-protein mannosyltransferase)
- DUT1 (bifunctional dITP/dUTP diphosphatase)
- ALG2 (GDP-Man:Man(1)GlcNAc(2)-PP-dolichol alpha-1,3-mannosyltransferase)
- CD36_71400 (uncharacterized protein)
- CD36_64690 (dolichyl-P-Man:Man(5)GlcNAc(2)-PP-dolichol alpha-1,3-mannosyltransferase)
- CHS2 (chitin synthase I)
- GUT1 (glycerol kinase)
- TPI1 (triose-phosphate isomerase)
- RKI1 (ribose-5-phosphate isomerase)
- ADE12 (adenylosuccinate synthase)
- ADE5,7 (bifunctional aminoimidazole ribotide synthase/glycinamide ribotide synthase)
- MNN24 (Mnn24p)
- ALG11 (alpha-1,2-mannosyltransferase)
- GPD1 (glycerol-3-phosphate dehydrogenase (NAD(+)))
- ADE6 (phosphoribosylformylglycinamidine synthase)
- RNR1 (ribonucleotide-diphosphate reductase subunit)
- CD36_25790 (uncharacterized protein)
- MNN13 (Mnn13p)
- RNR21 (ribonucleotide-diphosphate reductase subunit)
- CD36_54810 (uncharacterized protein)
- CD36_02170 (bifunctional fructose-2,6-bisphosphate 2-phosphatase/6-phosphofructo-2-kinase)
- OST1 (dolichyl-diphosphooligosaccharide--protein glycotransferase subunit)
- CD36_18110 (AMP deaminase)
- MNN1 (Mnn1p)
- NAG1 (Nag1p)
- ADE2 (phosphoribosylaminoimidazole carboxylase)
- CD36_63930 (uncharacterized protein)
- SUR2 (sphingosine hydroxylase)
- MNS1 (mannosyl-oligosaccharide 1,2-alpha-mannosidase)
- MNN12 (alpha-1,3-mannosyltransferase)
- ROT2 (glucan 1,3-alpha-glucosidase ROT2)
- CD36_53210 (uncharacterized protein)
- MNT4 (Mnt4p)
- VMA2 (H(+)-transporting V1 sector ATPase subunit B)
- GND1 (phosphogluconate dehydrogenase (decarboxylating))
- ADO1 (adenosine kinase)
- ALG7 (UDP-N-acetylglucosamine--dolichyl-phosphate N-acetylglucosaminephosphotransferase)
- KTR4 (putative mannosyltransferase)
- MNN14 (Mnn14p)
- SOL3 (6-phosphogluconolactonase)
- URA1 (dihydroorotate dehydrogenase)
- MNN23 (Mnn23p)
- CD36_24040 (uncharacterized protein)
- STT3 (dolichyl-diphosphooligosaccharide--protein glycosyltransferase subunit)
- ADE17 (bifunctional phosphoribosylaminoimidazolecarboxamide formyltransferase/IMP cyclohydrolase)
- MEU1 (S-methyl-5-thioadenosine phosphorylase)
- CD36_80430 (uncharacterized protein)
- CD36_29610 (glycolipid translocation protein)
- SPT14 (phosphatidylinositol N-acetylglucosaminyltransferase)
- MNN26 (Mnn26p)
- DIE2 (dolichyl-P-Glc:Glc(2)Man(9)GlcNAc(2)-PP-dolichol alpha-1,2- glucosyltransferase)
- APT1 (adenine phosphoribosyltransferase)
- NUP (Nupp)
- YNK1 (nucleoside diphosphate kinase)
- DAC1 (Dac1p)
- GAL102 (Gal102p)
- PDE1 (3',5'-cyclic-nucleotide phosphodiesterase PDE1)
- URA3 (orotidine-5'-phosphate decarboxylase)
- KTR2 (mannosyltransferase)
- GLK4 (Glk4p)
- ADE13 (adenylosuccinase)
- PMT5 (putative dolichyl-phosphate-mannose--protein mannosyltransferase)
- CHS8 (Chs8p)
- OCH1 (Och1p)
- SCS7 (fatty acid alpha-hydroxylase)
- PNP1 (purine-nucleoside phosphorylase)
- MNN15 (putative alpha-1,3-mannosyltransferase)
- GUT2 (glycerol-3-phosphate dehydrogenase)
- KRE5 (Kre5p)
- MNT2 (alpha-1,2-mannosyltransferase KRE2)
- GAL10 (bifunctional UDP-glucose 4-epimerase/aldose 1-epimerase)
- ADE1 (phosphoribosylaminoimidazolesuccinocarboxamide synthase)
- CWH41 (Cwh41p)
- ATP2 (F1F0 ATP synthase subunit beta)
- PMT4 (dolichyl-phosphate-mannose-protein mannosyltransferase)
- PMM1 (phosphomannomutase)
- DPM3 (Dpm3p)
- CYR1 (adenylate cyclase)
- GPD2 (Gpd2p)
- MNT1 (alpha-1,2-mannosyltransferase KTR1)
- TPK1 (cAMP-dependent protein kinase catalytic subunit TPK1)
- MNN2 (Mnn2p)
- GAL7 (UDP-glucose:hexose-1-phosphate uridylyltransferase)
- GPM2 (Gpm2p)
- PFK2 (6-phosphofructokinase subunit beta)
- ALG6 (dolichyl-P-Glc:Man(9)GlcNAc(2)-PP-dolichol alpha-1,3-glucosyltransferase)
